# FUSARIC ACID

Organism: Homo sapiens
Source: Harmonizome dataset DGIdb Drug Targets 2026
Set type: drug
Association: protein-drug associations by data aggregation and curation
Measurement: association by data aggregation

An aromatic carboxylic acid that has formula C10H13NO2. (Chemical Entities of Biological Interest Ontology, CHEBI_5199)

Genes (7):
- CBFB (core-binding factor subunit beta)
- RUNX1 (RUNX family transcription factor 1)
- L3MBTL1 (L3MBTL histone methyl-lysine binding protein 1)
- HIF1A (hypoxia inducible factor 1 subunit alpha)
- KDM4E (lysine demethylase 4E)
- BAZ2B (bromodomain adjacent to zinc finger domain 2B)
- EHMT2 (euchromatic histone lysine methyltransferase 2)

Link: https://dgidb.org/results?searchType=drug&searchTerms=FUSARIC ACID
